# nuclear-transcribed mRNA catabolic process, no-go decay

Organism: Candida albicans SC5314
Source: Gene Ontology annotations
Aspect: biological process
Evidence codes: IBA biological aspect of ancestor

The chemical reactions and pathways resulting in the breakdown of the transcript body of a nuclear-transcribed mRNA with stalls in translation elongation.

Genes annotated directly (1):
- DOM34: involved in, IBA

Identifier: GO:0070966
Synonyms: no-go decay; no-go mRNA decay; nuclear-transcribed mRNA breakdown, no-go decay; nuclear-transcribed mRNA catabolism, no-go decay; nuclear-transcribed mRNA degradation, no-go decay
Parent terms: is a nuclear-transcribed mRNA catabolic process
